Organism: Homo sapiens
Source: TransmiR v3, ChIP-seq

Level 1: binding at a predicted promoter (4):
hsa-mir-10396a, hsa-mir-1302-10, hsa-mir-3648-2, hsa-mir-6859-2

Level 2: binding at a promoter supported by high-throughput data (1):
- hsa-mir-6859-3

Transcription factor: XRCC1 (X-ray repair cross complementing 1)
